Relations of Homo sapiens CSH2 in curated interaction databases, through Pathway Commons

CSH2 interacts with CINP (BioGRID) [PMID 33961781]; CSH1 (IntAct/BioGRID) [PMID 26186194, 28514442]; CSHL1 (BioGRID) [PMID 33961781]; GH1 (BioGRID) [PMID 28514442, 33961781]; H6PD (BioGRID) [PMID 33961781]; HSPA5 (BioGRID) [PMID 33961781]; ISCA1 (BioGRID) [PMID 28514442, 33961781]; KLHL8 (BioGRID) [PMID 33961781]; MEOX2 (BioGRID) [PMID 32296183]; PADI2 (BioGRID) [PMID 33961781]; POLR2A (BioGRID/HPRD) [PMID 9312053, 10944529]; PRKN (BioGRID) [PMID 24244333]; PSMD9 (BioGRID) [PMID 25009770]; PTPN12 (BIND/IntAct/BioGRID/HPRD) [PMID 15231748]; SCG5 (IntAct/BioGRID) [PMID 28514442, 33961781]; SGTB (IntAct/BioGRID) [PMID 32296183]; SMAD2 (BIND/IntAct/BioGRID) [PMID 15231748]; SMAD3 (BIND/BioGRID/HPRD) [PMID 15231748]; SMAD4 (BIND/IntAct/BioGRID/HPRD) [PMID 15231748]; SMAD9 (BIND/IntAct/BioGRID/HPRD) [PMID 15231748]; SOST (IntAct/BioGRID) [PMID 28514442, 33961781]; XAB2 (HPRD) [PMID 10944529].